Organism: Homo sapiens
Source: Harmonizome dataset GeneSigDB Published Gene Signatures
Set type: PubMedID
Association: gene-PubMedID associations by PubMedID of publication reporting gene signature
Measurement: association by data aggregation

Genes (26):
DTYMK, RPS15, CIRBP, PUM2, PSMD1, U2AF1, MDK, LSM7, FAT1, PCMT1, DNAJA1, CDKN1A, EEF2, SAT1, PDCD2, UQCR11, BTG3, RAB32, LRRFIP1, RAP1A, CD99, PCNT, NAP1L3, RABIF, GTF3A,
BZW1

Set: 19435914-Table1
Study: PMID:19435914
Link: http://genesigdb.org/genesigdb/signaturedetail.jsp?signatureId=19435914-Table1
